# oxidoreductase activity, acting on the CH-NH2 group of donors, NAD or NADP as acceptor

Organism: Caenorhabditis elegans
Source: Gene Ontology annotations
Aspect: molecular function
Evidence codes: IEA electronic annotation

Catalysis of an oxidation-reduction (redox) reaction in which a CH-NH2 group acts as a hydrogen or electron donor and reduces NAD+ or NADP.

Genes annotated directly (2):
- gdh-1 (Glutamate dehydrogenase): enables, IEA
- W07E11.1 (glutamate synthase (NADH)): enables, IEA

Further genes annotated to more specific terms (1):
F17C8.9

Identifier: GO:0016639
Parent terms: is a oxidoreductase activity, acting on the CH-NH2 group of donors
Child terms with annotated genes: amino-acid dehydrogenase [NAD(P)+] activity (2)
